# RHOXF1 (Rhox homeobox family member 1)

Organism: Homo sapiens
Source: ChEA3 tissue library, retina
Content: genes co-expressed with the factor in samples of this tissue

Co-expressed genes (300):
C1orf162, RPL23P2, PDYN, ODF1, RP5-972B16.2, GAS2L2, OR5J2, VEZF1P1, NKG7, OR2T29, MMP9, OR5BA1P, OR13C5, OR10AB1P, RP11-281O15.5, OR2L2, SLC6A21P, ASS1P10, ADORA3, OR1L6, MS4A6E, HLA-DPA3, RP11-325L12.3, AC092638.2, ABCB10P1,
IFNA4, BMX, TNP1, TRBV7-6, VN1R40P, RP13-228J13.10, AZGP1P1, USP17L18, OR2W5, AF038458.4, SASH3, KRT84, DEFB136, CTD-3233P19.8, RP5-967N21.2, SFTA2, RP11-302F12.4, RP11-578F21.6, HSPD1P21, RP4-612B18.3, AC009263.2, FGF6, SNURFL, SLC22A7, RP5-1024G6.9,
RFPL4AP6, RP11-281O15.2, MAS1LP2, IFNL1, TRBV5-2, DDX43P2, OR2V2, RP11-173M1.5, OR13Z2P, EIF4A2P5, S100A12, OR6C5P, RP11-793H4.1, TAS2R41, RP11-529G21.3, MTCO2P32, RP11-366M4.18, TRAV4, GU182343.1, PPBP, RP11-245G13.1, RP11-19P22.6, XAGE1A, U82671.8, SIGLEC21P,
RP11-436P7.1, AC005626.3, IGHVIII-26-1, TRBV24OR9-2, FAM166AP9, ZACNP1, AC018880.1, AC011233.2, RP11-275N1.3, RP11-670N15.2, SPANXN5, OR7E163P, GP9, RP11-397K18.1, NUTF2P8, CTB-83J4.3, RP3-378P9.1, RP11-109F19.1, RP11-453O22.1, OR1A1, MED15P7, CDY14P, CDY23P, IGKV3-25, RP11-25C15.1,
ACCSL, RP3-377O6.2, PRELID3BP2, RP11-622A1.1, APOOP2, NOTCH2P1, LILRP2, HMGN2P31, CENPUP2, RP11-517P14.7, RP5-859I17.3, CES1P2, ATP5MGP5, AC007967.4, HLA-DQB3, IGHVII-49-1, RP11-272G22.1, MTCO2P23, USP9YP6, PRG3, OR4R3P, BPIFB2, OR1X5P, RP11-536C10.19, OR13D2P,
OR8B3, TRIM51DP, AC092570.4, OR2AS2P, MTND1P30, RP11-294C11.7, RPL12P46, MTND3P24, OR5AN1, CTSLP8, OR1X1P, OR1I1, OR4A21P, CDY20P, RPL21P66, AC093084.1, MTCO1P54, CALCA, OR5H2, KRTAP20-2, CTB-23I7.3, CTA-125H2.3, RP11-137D19.1, TRAV35, RPL12P36,
DPPA3P3, MTCO2P33, NDUFB4P7, OR2AH1P, OR2J3, HMGB1P18, IL9RP2, RP13-644M16.4, RP5-884C9.3, CLUHP11, RP11-193H5.9, OR2M1P, AC012075.1, FAM197Y1P, DNAJA1P1, CTD-3093B17.2, RP11-370P15.1, KRT18P35, C1DP5, TSPAN16, RP11-762J3.1, OR5H7P, GOLGA6L11P, RP1-128M12.3, HMGB1P38,
RAC1P6, MEP1AP4, TACC1P1, FXNP1, CTD-3073N11.5, RP11-332E19.1, OSBPL9P1, OR7E37P, SAP18P1, CTD-2085J24.5, TRGJP1, OR4A6P, RAB11AP2, RP11-603B13.1, CTD-2593A12.3, TULP3P1, RP11-512N21.1, RXFP2, AC018892.8, RP11-812E19.5, RP11-115A15.4, CYP4F44P, BPIFA2, NPM1P51, GRPEL2P3,
IGKV3D-11, RP11-80F22.16, AK6P1, RPIAP1, SMTNL2, AF003529.2, HNRNPA1P51, AP000351.4, KRTAP19-9P, SSX14P, CLECL1, OR7E87P, GEMIN2P1, VN1R79P, TRAV10, RP3-491M17.1, AC009500.2, RP11-360A9.3, RFPL4AP7, TMCC1P1, RP4-630C24.1, RP11-419L20.2, AC098817.5, RP11-375N9.2, CALR4P,
RP11-1267H10.4, TOMM22P1, RP1-272E8.2, RP11-359H3.4, HNF4GP1, RP11-74M13.5, RP11-513D4.3, AC008984.7, OR6R1P, SNRPCP3, RP5-901A4.4, MTND3P12, MRPS36P5, PUDPP1, RNF19BPX, RP11-585K6.2, OR52A5, AE000659.41, RP11-101B14.4, RP11-692E14.1, OR8H3, RP11-513D4.1, TREML4, RP11-552J9.11, RP11-432M8.20,
RP11-200A13.1, AC005014.5, RP11-651H2.1, AL591704.9, GSTA6P, CTA-313A17.5, OR5M12P, OR14K1, VN1R46P, UGT2B25P, RNASE12, FANCD2P2, RP11-241N4.2, RP11-344G13.2, VN1R9P, RP11-432M8.1, AP000648.3, CTC-471J1.10, BX682235.1, TXNP5, AC092106.2, IGKV2D-24, RPS29P28, MTND6P33, ATXN3L,
CPN1, WBP1LP1, QTRT1P1, RP3-340H11.2, AC008427.2, RP11-575C1.1, RP11-187E13.3, KB-1572G7.4, RP4-666O22.3, CTD-2200P10.3, RP11-74M13.6, RP11-20B24.3, OR8U3, IGKV3OR22-2, DEFB121, SLC35G4, AC011999.1, PRSS3P1, SPATA16, CTC-429C10.7, RP13-77O11.12, LIPN, ZNF683, FOXR1, AQP2
